Organism: Homo sapiens
Source: miEAA, miRTarBase mature

microRNAs (12):
hsa-let-7a-5p, hsa-let-7b-5p, hsa-let-7f-5p, hsa-miR-193b-3p, hsa-miR-1976, hsa-miR-377-3p, hsa-miR-4279, hsa-miR-4722-3p, hsa-miR-5571-5p, hsa-miR-5585-3p, hsa-miR-6727-3p, hsa-miR-6778-3p

microRNA set: ALDH7A1
